Organism: Mus musculus
Source: Alliance of Genome Resources disease annotations
Evidence codes: IEA electronic annotation

Associated genes (1):
- Rmrp (RNA component of mitochondrial RNAase P): implicated via orthology, IEA based on RMRP (Hsa)

Disease: cartilage-hair hypoplasia
An ectodermal dysplasia characterized by short-limbed short stature and fine, sparse hair that has material basis in homozygous or compound heterozygous mutation in the RMRP gene on chromosome 9p13.3.
Identifier: DOID:14773
Synonyms: cartilage hair syndrome; CHH; McKusick metaphyseal chondrodysplasia syndrome; metaphyseal chondrodysplasia, McKusick type; metaphyseal chondrodysplasia, recessive type
Parent terms: is a autosomal recessive disease; is a Hirschsprung's disease; is a ectodermal dysplasia; is a osteochondrodysplasia; is a primary immunodeficiency disease
